Kinase: JAK3 (Janus kinase 3)
Species: Homo sapiens
Database: KEA3, PTMsigDB library
Content: substrates from PTMsigDB

Substrates (11):
- CTNNB1 (catenin beta 1)
- ELAVL1 (ELAV like RNA binding protein 1)
- EZH2 (enhancer of zeste 2 polycomb repressive complex 2 subunit)
- JAK1 (Janus kinase 1)
- JAK3 (Janus kinase 3)
- NFATC1 (nuclear factor of activated T cells 1)
- PLD2 (phospholipase D2)
- SHC1 (SHC adaptor protein 1)
- SIGLEC10 (sialic acid binding Ig like lectin 10)
- STAT1 (signal transducer and activator of transcription 1)
- STAT5A (signal transducer and activator of transcription 5A)
